# stria vascularis

Organism: Mus musculus
Source: Alliance of Genome Resources curated wild-type expression
Aspect: anatomical structure

Genes expressed here (65):
- Myo6 (myosin VI): (TS27, immunohistochemistry) PMID:24470395
- Nr3c1 (nuclear receptor subfamily 3, group C, member 1): (TS26, immunohistochemistry) PMID:8908249; (TS27, immunohistochemistry) PMID:8908249; 1 more
- Mirc35hg (microRNA cluster 35, host gene): (TS27, RNA in situ) PMID:28819115
- Igf1 (insulin-like growth factor 1): (TS27, RNA in situ) PMID:22159122
- Ptgds (prostaglandin D2 synthase (brain)): (TS28, RNA in situ) PMID:25904789
- Cldn6 (claudin 6): (TS27, RNA in situ) PMID:34265170; (TS26, RNA in situ) PMID:34265170
- Kcnq1 (potassium voltage-gated channel, subfamily Q, member 1): (TS28, immunohistochemistry) PMID:18353863
- Cpd (carboxypeptidase D): (TS27, immunohistochemistry) PMID:41026541
- Slc16a2 (solute carrier family 16 (monocarboxylic acid transporters), member 2): (TS28, immunohistochemistry) PMID:21878515; (TS27, RNA in situ) PMID:21878515; 1 more
- Dio3 (deiodinase, iodothyronine type III): (TS27, RNA in situ) PMID:19095741; (TS28, RNA in situ) PMID:19095741
- Sobp (sine oculis binding protein): (TS28, RNA in situ) PMID:18579736
- Ca2 (carbonic anhydrase 2): (TS28, RNA in situ) PMID:23233153
- Dct (dopachrome tautomerase): (TS27, RNA in situ) PMID:7619726; (TS27, RNA in situ) PMID:9510032; 2 more
- Tmprss3 (transmembrane protease, serine 3): (TS28, RNA in situ) PMID:12393794
- Bcl2 (B cell leukemia/lymphoma 2): (TS28, RNA in situ) PMID:8836552; (TS27, RNA in situ) PMID:8836552
- Mir376b (microRNA 376b): (TS28, RNA in situ) PMID:23136997; (TS27, RNA in situ) PMID:23136997
- Cldn11 (claudin 11): (TS28, immunohistochemistry) PMID:18353863
- Gata3un (Gata3 upstream neighbor): (TS27, RNA in situ) PMID:28819115
- Mettl13 (methyltransferase 13, eEF1A lysine and N-terminal methyltransferase): (TS28, RNA in situ) PMID:29408807
- Prdm16 (PR domain containing 16): (TS26, immunohistochemistry) PMID:35451126; (TS27, immunohistochemistry) PMID:35451126
- Slc2a1 (solute carrier family 2 (facilitated glucose transporter), member 1): (TS28, immunohistochemistry) PMID:18353863
- Pcdh1 (protocadherin 1): (TS28, RNA in situ) PMID:18729229
- Cldn9 (claudin 9): (TS28, RNA in situ) PMID:34265170; (TS26, RNA in situ) PMID:34265170; 2 more
- Malat1 (metastasis associated lung adenocarcinoma transcript 1 (non-coding RNA)): (TS27, RNA in situ) PMID:28819115
- Homer3 (homer scaffolding protein 3): (TS27, immunohistochemistry) PMID:32070057; (TS27, RNA in situ) PMID:32070057
- Gjb1 (gap junction protein, beta 1): (TS28, RNA in situ) PMID:14516671; (TS27, RNA in situ) PMID:14516671
- Bcl2l1 (BCL2-like 1): (TS27, RNA in situ) PMID:8836552; (TS28, RNA in situ) PMID:8836552
- Adgra3 (adhesion G protein-coupled receptor A3): (TS28, knock-in reporter) PMID:34395423; (TS27, knock-in reporter) PMID:34395423; 1 more
- Bax (BCL2-associated X protein): (TS28, RNA in situ) PMID:8836552; (TS27, RNA in situ) PMID:8836552
- Slc7a5 (solute carrier family 7 (cationic amino acid transporter, y+ system), member 5): (TS28, RNA in situ) PMID:21878515; (TS27, RNA in situ) PMID:21878515
- Itga3 (integrin alpha 3): (TS28, immunohistochemistry) PMID:11891657
- Ezh2 (enhancer of zeste 2 polycomb repressive complex 2 subunit): (TS27, immunohistochemistry) PMID:27465826
- Homer2 (homer scaffolding protein 2): (TS27, immunohistochemistry) PMID:32070057; (TS27, RNA in situ) PMID:32070057
- Sptbn5 (spectrin beta, non-erythrocytic 5): (TS28, immunohistochemistry) PMID:18796539; (TS28, RT-PCR) PMID:18796539
- Trpc3 (transient receptor potential cation channel, subfamily C, member 3): (TS28, immunohistochemistry) PMID:20229053; (TS27, immunohistochemistry) PMID:20229053
- Aqp7 (aquaporin 7): (TS28, immunohistochemistry) PMID:12031518
- Fgfr2 (fibroblast growth factor receptor 2): (TS27, RNA in situ) PMID:20131355
- Ror1 (receptor tyrosine kinase-like orphan receptor 1): (TS27, immunohistochemistry) PMID:27162350
- Mir6715 (microRNA 6715): (TS27, RNA in situ) PMID:24942165
- Atp1a1 (ATPase, Na+/K+ transporting, alpha 1 polypeptide): (TS28, immunohistochemistry) PMID:18353863
- Kcna10 (potassium voltage-gated channel, shaker-related subfamily, member 10): (TS28, immunohistochemistry) PMID:22446089; (TS27, immunohistochemistry) PMID:22446089
- Mkks (McKusick-Kaufman syndrome): (TS27, knock-in reporter) PMID:16170314
- Arhgap12 (Rho GTPase activating protein 12): (TS27, immunohistochemistry) PMID:24942165
- Ptx3 (pentraxin related gene): (TS27, immunohistochemistry) PMID:24470395
- Minar2 (membrane integral NOTCH2 associated receptor 2): (TS27, knock-in reporter) PMID:35727972
- Diaph2 (diaphanous related formin 2): (TS28, immunohistochemistry) PMID:36689403; (TS27, immunohistochemistry) PMID:36689403
- Sulf1 (sulfatase 1): (TS27, RNA in situ) PMID:25370455
- Bsnd (barttin CLCNK type accessory beta subunit): (TS28, immunohistochemistry) PMID:18353863; (TS26, RNA in situ) PMID:18353863
- Dkk3 (dickkopf WNT signaling pathway inhibitor 3): (TS28, RNA in situ) PMID:26859490
- Sox10 (SRY (sex determining region Y)-box 10): (TS28, knock-in reporter) PMID:23684581; (TS27, knock-in reporter) PMID:23684581
- Ccdc50 (coiled-coil domain containing 50): (TS28, immunohistochemistry) PMID:17503326; (TS27, western) PMID:17503326; 1 more
- Rara (retinoic acid receptor, alpha): (TS28, RNA in situ) PMID:12464434
- Otol1 (otolin 1): (TS26, immunohistochemistry) PMID:20856818
- Kcnj10 (potassium inwardly-rectifying channel, subfamily J, member 10): (TS28, immunohistochemistry) PMID:18353863; (TS28, immunohistochemistry) PMID:31695761
- Sulf2 (sulfatase 2): (TS27, RNA in situ) PMID:25370455
- Esrrb (estrogen related receptor, beta): (TS26, RNA in situ) PMID:18179891
- Pxn (paxillin): (TS28, immunohistochemistry) PMID:22446089; (TS27, immunohistochemistry) PMID:22446089
- Gjb2 (gap junction protein, beta 2): (TS27, immunohistochemistry) PMID:10751667
- Meis2 (Meis homeobox 2): (TS27, immunohistochemistry) PMID:34124068
- Mir376a (microRNA 376a): (TS27, RNA in situ) PMID:23136997; (TS28, RNA in situ) PMID:23136997
- Shroom2 (shroom family member 2): (TS28, immunohistochemistry) PMID:17666436
- Pten (phosphatase and tensin homolog): (TS27, immunohistochemistry) PMID:24252318; (TS27, western) PMID:24252318; 4 more
- Ca14 (carbonic anhydrase 14): (TS28, RNA in situ) PMID:23233153; (TS27, RNA in situ) PMID:23233153
- Igf1r (insulin-like growth factor I receptor): (TS27, RNA in situ) PMID:22159122
- Homer1 (homer scaffolding protein 1): (TS27, RNA in situ) PMID:32070057; (TS27, immunohistochemistry) PMID:32070057

Identifier: EMAPA:35827
Parent terms: part of cochlear duct
